Organism: Mus musculus
Source: Rat Genome Database disease ontology annotations
Evidence codes: IAGP association of genotype and phenotype; ISO sequence orthology

Genes annotated directly (1):
- Adam9 (ADAM metallopeptidase domain 9): IAGP from MouseDO; ISO from OMIM; ISO from ClinVar PMID:17576681

Disease: cone-rod dystrophy 9
A cone-rod dystrophy that has material basis in homozygous or compound heterozygous mutation in the ADAM9 gene on chromosome 8p11.
Identifier: DOID:0111020
Synonyms: ADAM9-related condition; CORD9
Parent terms: is a cone-rod dystrophy
